Organism: Homo sapiens
Source: Harmonizome dataset NURSA Protein-Protein Interactions
Set type: interacting protein
Association: protein-protein associations by co-occurrence of proteins in complexes recovered using IP-MS
Measurement: protein complex by immuno-precipitation followed by mass spectrometry

Genes (5):
MCM6 MCM7 MCM4 MCM3 MCM5

Gene list: MCM2
minichromosome maintenance complex component 2. The protein encoded by this gene is one of the highly conserved mini-chromosome maintenance proteins (MCM) that are involved in the initiation of eukaryotic genome replication. The hexameric protein complex formed by MCM proteins is a key component of the pre-replication complex (pre_RC) and may be involved in the formation of replication forks and in the recruitment of other DNA replication related proteins. This protein forms a complex with MCM4, 6, and 7, and has been shown to regulate the helicase activity of the complex. This protein is phosphorylated, and thus regulated by, protein kinases CDC2 and CDC7. Multiple alternatively spliced transcript variants have been found, but the full-length nature of some variants has not been defined. [provided by RefSeq, Oct 2012] (NCBI Entrez Gene Database, 4171)
Link: http://www.ncbi.nlm.nih.gov/gene/4171
